PI3K Cascade
Homo sapiens, Harmonizome dataset Reactome Pathways 2024

Link: https://reactome.org/PathwayBrowser/#/R-HSA-109704
Set type: pathway
Association: protein-pathway associations from curated pathways
Measurement: association by literature curation

Genes (44):
- AKT2 (AKT serine/threonine kinase 2)
- FGF1 (fibroblast growth factor 1)
- FGF10 (fibroblast growth factor 10)
- FGF16 (fibroblast growth factor 16)
- FGF17 (fibroblast growth factor 17)
- FGF18 (fibroblast growth factor 18)
- FGF19 (fibroblast growth factor 19)
- FGF2 (fibroblast growth factor 2)
- FGF20 (fibroblast growth factor 20)
- FGF22 (fibroblast growth factor 22)
- FGF23 (fibroblast growth factor 23)
- FGF3 (fibroblast growth factor 3)
- FGF4 (fibroblast growth factor 4)
- FGF5 (fibroblast growth factor 5)
- FGF6 (fibroblast growth factor 6)
- FGF7 (fibroblast growth factor 7)
- FGF8 (fibroblast growth factor 8)
- FGF9 (fibroblast growth factor 9)
- FGFR1 (fibroblast growth factor receptor 1)
- FGFR2 (fibroblast growth factor receptor 2)
- FGFR3 (fibroblast growth factor receptor 3)
- FGFR4 (fibroblast growth factor receptor 4)
- FLT3 (fms related receptor tyrosine kinase 3)
- FLT3LG (fms related receptor tyrosine kinase 3 ligand)
- FRS2 (fibroblast growth factor receptor substrate 2)
- GAB1 (GRB2 associated binding protein 1)
- GAB2 (GRB2 associated binding protein 2)
- GRB2 (growth factor receptor bound protein 2)
- IRS1 (insulin receptor substrate 1)
- IRS2 (insulin receptor substrate 2)
- KL (klotho)
- KLB (klotho beta)
- PDE3B (phosphodiesterase 3B)
- PDPK1 (3-phosphoinositide dependent protein kinase 1)
- PIK3C3 (phosphatidylinositol 3-kinase catalytic subunit type 3)
- PIK3CA (phosphatidylinositol-4,5-bisphosphate 3-kinase catalytic subunit alpha)
- PIK3CB (phosphatidylinositol-4,5-bisphosphate 3-kinase catalytic subunit beta)
- PIK3R1 (phosphoinositide-3-kinase regulatory subunit 1)
- PIK3R2 (phosphoinositide-3-kinase regulatory subunit 2)
- PIK3R4 (phosphoinositide-3-kinase regulatory subunit 4)
- PTPN11 (protein tyrosine phosphatase non-receptor type 11)
- THEM4 (thioesterase superfamily member 4)
- TLR9 (toll like receptor 9)
- TRIB3 (tribbles pseudokinase 3)
